Phenotype: forward locomotion decreased
Species: Caenorhabditis elegans
Database: WormBase phenotype annotations
Description: Animals spend less time in forward locomotion, compared to control animals.
Identifier: WBPhenotype:0002347
Parent terms: is a forward locomotion variant

Genes whose perturbation gives this phenotype (113):
- 21ur-11728 (ncRNA): (allele) WBPaper00043908
- 21ur-14100 (ncRNA): (allele) WBPaper00043908
- 21ur-2262 (ncRNA): (allele) WBPaper00043908
- 21ur-4260 (ncRNA): (allele) WBPaper00043908
- 21ur-4646 (ncRNA): (allele) WBPaper00043908
- 21ur-5158 (ncRNA): (allele) WBPaper00043908
- 21ur-7268 (ncRNA): (allele) WBPaper00043908
- 21ur-8078 (ncRNA): (allele) WBPaper00043908
- acc-4 (Acetylcholine-gated ion channel acc-4;Ligand-Gated ion Channel): (allele) WBPaper00043908
- acd-5 (DEgenerin Like): (allele) WBPaper00043908
- asic-1 (Degenerin-like protein asic-1): (allele) WBPaper00043908
- C01G10.20: (allele) WBPaper00043908
- C25D7.19: (allele) WBPaper00043908
- dop-1 (Dopamine receptor 1): (allele) WBPaper00043908
- dop-2 (Dopamine receptor 2): (allele) WBPaper00043908
- egg-5 (Inactive protein-tyrosine phosphatase egg-5): (allele) WBPaper00043908
- egl-1 (Programmed cell death activator egl-1): (allele) WBPaper00043908
- egl-10 (Regulator of G-protein signaling egl-10): (allele) WBPaper00043908
- egl-11: (allele) WBPaper00043908
- egl-12: (allele) WBPaper00043908
- egl-13 (HMG box domain-containing protein;Transcription factor egl-13): (allele) WBPaper00043908
- egl-14: (allele) WBPaper00043908
- egl-15 (Myoblast growth factor receptor egl-15;receptor protein-tyrosine kinase): (allele) WBPaper00043908
- egl-18 (Putative transcription factor egl-18): (allele) WBPaper00043908
- egl-21 (Carboxypeptidase E): (allele) WBPaper00043908
- egl-23 (Potassium channel domain-containing protein): (allele) WBPaper00043908
- egl-24: (allele) WBPaper00043908
- egl-27 (Egg-laying defective protein 27;GATA-type domain-containing protein): (allele) WBPaper00043908
- egl-31: (allele) WBPaper00043908
- egl-32: (allele) WBPaper00043908
- egl-33: (allele) WBPaper00043908
- egl-46 (Transcription factor egl-46): (allele) WBPaper00043908
- egl-47 (putative G-protein coupled receptor egl-47): (allele) WBPaper00043908
- egl-49: (allele) WBPaper00043908
- egl-5 (Homeobox protein egl-5): (allele) WBPaper00043908
- egl-50: (allele) WBPaper00043908
- egl-6 (G-protein coupled receptors family 1 profile domain-containing protein): (allele) WBPaper00043908
- egl-7: (allele) WBPaper00043908
- egl-8 (1-phosphatidylinositol 4,5-bisphosphate phosphodiesterase;1-phosphatidylinositol 4,5-bisphosphate phosphodiesterase beta egl-8;Phosphoinositide phospholipase C): (allele) WBPaper00043908
- F53F10.9: (allele) WBPaper00043908
- F54E4.4 (ShKT domain-containing protein): (allele) WBPaper00043908
- F55A8.7: (allele) WBPaper00043908
- flp-1 (SQPNFLRF-amide): (allele) WBPaper00043908
- flp-13 (SPSAVPLIRF-amide): (allele) WBPaper00043908
- flp-20 (FMRF-Like Peptide): (allele) WBPaper00043908
- flr-1 (amiloride-sensitive sodium channel family protein): (allele) WBPaper00043908
- glt-1 (Excitatory amino acid transporter): (allele) WBPaper00030901
- glt-7 (Amino acid transporter): (allele) WBPaper00030901
- gly-2 (Alpha-1,6-mannosylglycoprotein 6-beta-N-acetylglucosaminyltransferase): (allele) WBPaper00043908
- hcf-1 (Host cell factor homolog hcf-1): (allele) WBPaper00043908
- ins-25 (INSulin related): (allele) WBPaper00043908
- ins-28 (INSulin related): (allele) WBPaper00043908
- ins-4 (putative insulin-like peptide beta-type 1): (allele) WBPaper00043908
- jnk-1 (Stress-activated protein kinase jnk-1): (allele) WBPaper00043908
- lev-1 (Acetylcholine receptor subunit beta-type lev-1): (allele) WBPaper00043908
- mec-10 (Degenerin mec-10): (allele) WBPaper00043908
- mod-5 (Transporter): (allele) WBPaper00043908
- nca-2 (Ion transport domain-containing protein): (allele) WBPaper00043908
- nlp-3 (Neuropeptide-Like Protein): (allele) WBPaper00043908
- npr-10 (G-protein coupled receptors family 1 profile domain-containing protein): (allele) WBPaper00043908
- npr-12 (G-protein coupled receptors family 1 profile domain-containing protein): (allele) WBPaper00043908
- npr-9 (Galanin-like G-protein coupled receptor npr-9): (allele) WBPaper00043908
- ocr-4 (Ion transport domain-containing protein): (allele) WBPaper00043908
- osm-9 (Ion transport domain-containing protein): (allele) WBPaper00043908
- rab-3 (Ras-related protein Rab-3): (allele) WBPaper00043908
- sma-2 (Dwarfin sma-2;MH2 domain-containing protein): (allele) WBPaper00043908
- sma-3 (Dwarfin sma-3): (allele) WBPaper00043908
- snf-5 (Sodium-dependent transporter snf-5): (allele) WBPaper00043908
- sng-1 (Synaptogyrin homolog 1): (allele) WBPaper00043908
- srp-8 (Serpin domain-containing protein): (allele) WBPaper00043908
- syg-2 (Nephrin;Synaptogenesis protein syg-2): (allele) WBPaper00043908
- T14B1.1 (DUF4116 domain-containing protein): (allele) WBPaper00043908
- tbh-1 (Tyramine beta-hydroxylase): (allele) WBPaper00043908
- trpa-1 (Ion transport domain-containing protein;Transient receptor potential cation channel subfamily A member 1 homolog): (allele) WBPaper00043908
- tyra-3 (G-protein coupled receptors family 1 profile domain-containing protein): (allele) WBPaper00043908
- unc-1 (Band 7 domain-containing protein;Protein unc-1): (allele) WBPaper00043908
- unc-10 (Rab-3-interacting molecule unc-10): (allele) WBPaper00043908
- unc-101 (AP-1 complex subunit mu-1-I;MHD domain-containing protein): (allele) WBPaper00043908
- unc-103 (Cyclic nucleotide-binding domain-containing protein;Potassium voltage-gated channel unc-103): (allele) WBPaper00043908
- unc-104 (Kinesin-like protein unc-104): (allele) WBPaper00043908
- unc-108 (Ras-related protein Rab-2): (allele) WBPaper00043908; (RNAi) WBPaper00031470
- unc-115 (Actin-binding lim zn-finger protein limatin involved in axon guidance): (allele) WBPaper00043908
- unc-116 (Kinesin heavy chain): (allele) WBPaper00043908
- unc-122 (Olfactomedin-like domain-containing protein): (allele) WBPaper00043908
- unc-16 (JNK-interacting protein): (allele) WBPaper00043908
- unc-18 (Acetylcholine regulator unc-18): (allele) WBPaper00043908
- unc-2 (Voltage-dependent calcium channel type A subunit alpha-1): (allele) WBPaper00043908
- unc-3 (Transcription factor unc-3): (allele) WBPaper00043908
- unc-30 (Homeobox domain-containing protein;Homeobox protein unc-30): (allele) WBPaper00043908
- unc-31 (Calcium-dependent secretion activator): (allele) WBPaper00043908
- unc-34 (VASP tetramerization domain-containing protein;VASP_tetra domain-containing protein;WH1 domain-containing protein): (allele) WBPaper00043908
- unc-38 (Acetylcholine receptor subunit alpha-type unc-38): (allele) WBPaper00043908
- unc-4 (Homeobox protein unc-4): (allele) WBPaper00043908
- unc-40 (Netrin receptor unc-40): (allele) WBPaper00043908
- unc-42 (Homeobox protein unc-42): (allele) WBPaper00043908
- unc-44 (AO66 ankyrin;Ankyrin-2;Trans-sialidase;UNC-44;ZU5 domain-containing protein): (allele) WBPaper00043908
- unc-55 (Nuclear hormone receptor unc-55): (allele) WBPaper00043908
- unc-60 (Actin-depolymerizing factor 2): (allele) WBPaper00043908
- unc-63 (Acetylcholine receptor subunit alpha-type unc-63): (allele) WBPaper00043908
- unc-68 (Ryanodine receptor): (allele) WBPaper00043908
- unc-69 (Short coiled-coil protein;Short coiled-coil protein homolog): (allele) WBPaper00043908
- unc-7 (Innexin;Innexin unc-7): (allele) WBPaper00043908
- unc-75 (RRM domain-containing protein): (allele) WBPaper00043908
- unc-76 (MitMem_reg domain-containing protein;UNC-76): (allele) WBPaper00043908
- unc-77 (Sodium leak channel NALCN): (allele) WBPaper00043908
- unc-79 (Uncoordinated protein 79): (allele) WBPaper00043908
- unc-8 (Degenerin unc-8): (allele) WBPaper00043908
- unc-80 (Protein unc-80): (allele) WBPaper00043908
- unc-86 (Transcription factor unc-86): (allele) WBPaper00043908
- unc-89 (Muscle M-line assembly protein unc-89): (allele) WBPaper00043908
- unc-9 (Innexin;Innexin unc-9): (allele) WBPaper00043908
- unc-98 (Zinc finger protein unc-98): (allele) WBPaper00043908
- vab-7 (Homeobox protein vab-7): (allele) WBPaper00043908
